Disease: pulmonary alveolar microlithiasis
Species: Rattus norvegicus
Database: Rat Genome Database disease ontology annotations
Description: A lung disease that is characterized the accumulation of tiny fragments of calcium phosphate gradually accumulate in the alveoli of the lungs.
Identifier: DOID:12117
Synonyms: SLC34A2-related condition
Parent terms: is a calcinosis; is a lung disease
Evidence codes: ISO sequence orthology

Genes annotated directly (1):
- Slc34a2 (solute carrier family 34 member 2): ISO from CTD; ISO from OMIM; ISO from ClinVar PMID:25741868
